Globoid Cell Leukodystrophy
Homo sapiens, Harmonizome dataset DisGeNET Gene-Disease Associations

Link: https://www.disgenet.org/browser/0/1/0/C0023521
Set type: disease
Association: gene-disease associations curated from genetic association studies
Measurement: genetic association by data aggregation from genome-wide association and other genetic association studies

Genes (34):
- IDUA (alpha-L-iduronidase)
- YWHAZ (tyrosine 3-monooxygenase/tryptophan 5-monooxygenase activation protein zeta)
- CASP3 (caspase 3)
- BECN1 (beclin 1)
- CSF2 (colony stimulating factor 2)
- PLB1 (phospholipase B1)
- GLB1 (galactosidase beta 1)
- VHL (von Hippel-Lindau tumor suppressor)
- COL4A1 (collagen type IV alpha 1 chain)
- CHIT1 (chitinase 1)
- DEGS1 (delta 4-desaturase, sphingolipid 1)
- SNCA (synuclein alpha)
- PLA2G1B (phospholipase A2 group IB)
- ARSA (arylsulfatase A)
- GMCL1 (germ cell-less 1, spermatogenesis associated)
- IGF2R (insulin like growth factor 2 receptor)
- EBP (EBP cholestenol delta-isomerase)
- VPS51 (VPS51 subunit of GARP complex)
- LAMP1 (lysosome associated membrane protein 1)
- PECAM1 (platelet and endothelial cell adhesion molecule 1)
- ANGPT2 (angiopoietin 2)
- TP53 (tumor protein p53)
- LAMC2 (laminin subunit gamma 2)
- PSAP (prosaposin)
- NFE2L2 (NFE2 like bZIP transcription factor 2)
- GCLC (glutamate-cysteine ligase catalytic subunit)
- IGF1 (insulin like growth factor 1)
- GALC (galactosylceramidase)
- GCA (grancalcin)
- GMCL2 (germ cell-less 2, spermatogenesis associated)
- ACTB (actin beta)
- PIEZO1 (piezo type mechanosensitive ion channel component 1 (Er blood group))
- ASAH1 (N-acylsphingosine amidohydrolase 1)
- RNF139 (ring finger protein 139)
